Organism: Homo sapiens
Source: miEAA, GO Annotations indirect mature

microRNAs (59):
hsa-let-7b-5p hsa-miR-106a-5p hsa-miR-1266-5p hsa-miR-130b-5p hsa-miR-154-5p hsa-miR-181a-5p hsa-miR-192-5p hsa-miR-210-3p hsa-miR-215-5p hsa-miR-216b-3p hsa-miR-3127-5p hsa-miR-3198 hsa-miR-320c hsa-miR-329-3p hsa-miR-342-3p hsa-miR-34a-5p hsa-miR-362-3p hsa-miR-3680-5p hsa-miR-375-3p hsa-miR-382-5p hsa-miR-383-5p hsa-miR-3918 hsa-miR-3919 hsa-miR-3922-5p hsa-miR-3941
hsa-miR-4309 hsa-miR-4518 hsa-miR-451b hsa-miR-4639-3p hsa-miR-4640-3p hsa-miR-4640-5p hsa-miR-4685-5p hsa-miR-4687-5p hsa-miR-4708-3p hsa-miR-4726-5p hsa-miR-4733-3p hsa-miR-4753-3p hsa-miR-4753-5p hsa-miR-4756-3p hsa-miR-4772-5p hsa-miR-4789-3p hsa-miR-603 hsa-miR-653-5p hsa-miR-6749-3p hsa-miR-6753-5p hsa-miR-6783-5p hsa-miR-6794-3p hsa-miR-6802-3p hsa-miR-6817-3p hsa-miR-6826-5p
hsa-miR-6837-5p hsa-miR-6873-3p hsa-miR-6879-3p hsa-miR-6895-5p hsa-miR-7110-3p hsa-miR-7850-5p hsa-miR-8485 hsa-miR-9-5p hsa-miR-96-5p

microRNA set: positive regulation of protein modification process (GO:0031401)
